Gene list: MEDICATION USE (CALCIUM CHANNEL BLOCKERS)
Species: Homo sapiens
Database: Enrichr library GWAS Catalog 2025
Set type: genes mapped to variants associated with a trait
Resource: https://www.ebi.ac.uk/gwas

Genes (73):
- ARPC1A (actin related protein 2/3 complex subunit 1A)
- RXFP2 (relaxin family peptide receptor 2)
- GUCY1A1 (guanylate cyclase 1 soluble subunit alpha 1)
- LRPPRC (leucine rich pentatricopeptide repeat containing)
- PLPP3 (phospholipid phosphatase 3)
- NAT2 (N-acetyltransferase 2)
- MAP4 (microtubule associated protein 4)
- PINX1 (PIN2 (TERF1) interacting telomerase inhibitor 1)
- FAT1 (FAT atypical cadherin 1)
- FBN2 (fibrillin 2)
- ZFP91 (ZFP91 zinc finger protein, atypical E3 ubiquitin ligase)
- INSR (insulin receptor)
- FTO (FTO alpha-ketoglutarate dependent dioxygenase)
- MAPKAP1 (MAPK associated protein 1)
- AS3MT (arsenite methyltransferase)
- MTHFR (methylenetetrahydrofolate reductase)
- GOSR2 (golgi SNAP receptor complex member 2)
- SLC44A4 (solute carrier family 44 member 4)
- PLEKHG1 (pleckstrin homology and RhoGEF domain containing G1)
- JPH2 (junctophilin 2)
- ZNF831 (zinc finger protein 831)
- ENPEP (glutamyl aminopeptidase)
- FGF9 (fibroblast growth factor 9)
- PRDM6 (PR/SET domain 6)
- KDM2B (lysine demethylase 2B)
- ZNF318 (zinc finger protein 318)
- KCNK3 (potassium two pore domain channel subfamily K member 3)
- ABHD17C (abhydrolase domain containing 17C, depalmitoylase)
- PRKAG2 (protein kinase AMP-activated non-catalytic subunit gamma 2)
- LFNG (LFNG O-fucosylpeptide 3-beta-N-acetylglucosaminyltransferase)
- USP38 (ubiquitin specific peptidase 38)
- KLF14 (KLF transcription factor 14)
- CHDH (choline dehydrogenase)
- APOE (apolipoprotein E)
- SHBG (sex hormone binding globulin)
- HOXC4 (homeobox C4)
- ATP2B1 (ATPase plasma membrane Ca2+ transporting 1)
- NPNT (nephronectin)
- CABCOCO1 (ciliary associated calcium binding coiled-coil 1)
- SBF2 (SET binding factor 2)
- ERAP1 (endoplasmic reticulum aminopeptidase 1)
- FGF5 (fibroblast growth factor 5)
- MFHAS1 (multifunctional ROCO family signaling regulator 1)
- WNT2B (Wnt family member 2B)
- SVEP1 (sushi, von Willebrand factor type A, EGF and pentraxin domain containing 1)
- MECOM (MDS1 and EVI1 complex locus)
- RGL3 (ral guanine nucleotide dissociation stimulator like 3)
- CHMP1A (charged multivesicular body protein 1A)
- TAGLN (transgelin)
- UMOD (uromodulin)
- NOS3 (nitric oxide synthase 3)
- LEF1 (lymphoid enhancer binding factor 1)
- FES (FES proto-oncogene, tyrosine kinase)
- VEGFA (vascular endothelial growth factor A)
- NFATC2 (nuclear factor of activated T cells 2)
- GML (glycosylphosphatidylinositol anchored molecule like)
- CASZ1 (castor zinc finger 1)
- VDR (vitamin D receptor)
- SOX6 (SRY-box transcription factor 6)
- TCF21 (transcription factor 21)
- NEIL2 (nei like DNA glycosylase 2)
- SORCS3 (sortilin related VPS10 domain containing receptor 3)
- ACE (angiotensin I converting enzyme)
- ARVCF (ARVCF delta catenin family member)
- CMIP (c-Maf inducing protein)
- LYZ (lysozyme)
- CACNB2 (calcium voltage-gated channel auxiliary subunit beta 2)
- PLCB1 (phospholipase C beta 1)
- SOS2 (SOS Ras/Rho guanine nucleotide exchange factor 2)
- ARHGAP42 (Rho GTPase activating protein 42)
- SH2B3 (SH2B adaptor protein 3)
- PLCE1 (phospholipase C epsilon 1)
- CACNA1D (calcium voltage-gated channel subunit alpha1 D)
